# interleukin-1-mediated signaling pathway

Organism: Mus musculus
Source: Gene Ontology annotations
Aspect: biological process
Evidence codes: IBA biological aspect of ancestor; IDA direct assay; IEA electronic annotation; IMP mutant phenotype; ISO sequence orthology; NAS non-traceable author statement

The series of molecular signals initiated by interleukin-1 binding to its receptor on the surface of a target cell, and ending with the regulation of a downstream cellular process, e.g. transcription.

Genes annotated directly (14):
- Ikbkb (inhibitor of kappaB kinase beta): involved in, ISO
- Il1b (interleukin 1 beta): acts upstream of or within, ISO | involved in, IDA PMID:16865359; IEA; ISO
- Il1r1 (interleukin 1 receptor, type I): acts upstream of or within, ISO | involved in, IDA PMID:10854325; IBA; ISO; IEA
- Il1rap (interleukin 1 receptor accessory protein): acts upstream of or within, ISO | involved in, IEA; ISO
- Il1rl2 (interleukin 1 receptor-like 2): involved in, IEA
- Irak1 (interleukin-1 receptor-associated kinase 1): acts upstream of or within, IDA (occurs in T cell) PMID:12054681 | involved in, IDA PMID:10854325; IBA; IEA; ISO
- Irak2 (interleukin-1 receptor-associated kinase 2): involved in, IBA; IEA; ISO
- Irak3 (interleukin-1 receptor-associated kinase 3): acts upstream of or within, IDA PMID:12054681 | involved in, IBA; IEA; ISO
- Irak4 (interleukin-1 receptor-associated kinase 4): acts upstream of or within, ISO | involved in, IEA; ISO
- Map3k7 (mitogen-activated protein kinase kinase kinase 7): involved in, IEA
- Myd88 (myeloid differentiation primary response gene 88): acts upstream of or within, ISO | involved in, IDA PMID:10854325; IEA; ISO
- Tnip2 (TNFAIP3 interacting protein 2): involved in, IMP PMID:16633345
- Tollip (toll interacting protein): acts upstream of or within, ISO | involved in, IDA PMID:10854325; IEA; ISO
- Traf6 (TNF receptor-associated factor 6): involved in, IMP PMID:10421844; ISO; IEA

Genes annotated directly: involved in, IEA; ISO (8):
Egr1, Mapk3, Nfkbia, Plcb1, Rela, Rps6ka4, Rps6ka5, St18

Genes annotated directly: acts upstream of or within, ISO (5):
Nek7, Nlrp6, Casp1, Gsdmd, Nlrp3

Shown not to apply (1):
- Tirap (toll-interleukin 1 receptor (TIR) domain-containing adaptor protein): involved in, IDA PMID:11544529; NAS PMID:12447442

Identifier: GO:0070498
Synonyms: IL-1-mediated signaling pathway; interleukin-1-mediated signalling pathway
Parent terms: is a cytokine-mediated signaling pathway; part of cellular response to interleukin-1
